Transcription factor: ZNF467 (zinc finger protein 467) (part 3 of 3)
Species: Homo sapiens
Database: TFLink, small- and large-scale evidence

Targets, continued:
RAB3A, RAB3C, RAB3D, RAB3IL1, RAB40B, RAB40C, RAB4A, RAB4B, RAB5A, RAB5B, RAB5IF, RAB6A, RAB6B, RAB7B, RAB8A, RAB9B, RABAC1, RABEP1, RABEPK, RABGAP1, RABGAP1L, RAC2, RAC3, RAD17, RAD21,
RAD21L1, RAD23B, RAD50, RAD51, RAD51D, RAD52, RAD54L, RAD9A, RADIL, RADX, RAE1, RAET1G, RAG1, RAI1, RAI14, RALA, RALB, RALGAPB, RALGDS, RALGPS1, RALGPS2, RALY, RALYL, RAMAC, RAMP1,
RAMP2, RANBP1, RANBP10, RANBP3, RANBP6, RANGAP1, RAP1GAP, RAP1GAP2, RAP1GDS1, RAP2B, RAPGEF2, RAPGEF3, RAPGEF4, RAPGEF5, RAPGEFL1, RAPH1, RARA, RARS1, RARS2, RASA1, RASA4, RASAL1, RASAL2, RASEF, RASGEF1A,
RASGEF1B, RASGRF2, RASGRP2, RASGRP3, RASGRP4, RASIP1, RASSF10, RASSF2, RASSF4, RASSF5, RASSF7, RASSF8, RAVER1, RAVER2, RAX2, RB1, RB1CC1, RBBP4, RBBP5, RBBP6, RBBP7, RBBP8, RBBP9, RBFOX2, RBFOX3,
RBL1, RBM10, RBM12, RBM12B, RBM14, RBM17, RBM20, RBM25, RBM26, RBM27, RBM34, RBM38, RBM39, RBM43, RBM47, RBM4B, RBM5, RBMS1, RBMS2, RBPJ, RBPMS, RBPMS2, RBSN, RC3H1, RC3H2,
RCAN1, RCAN2, RCAN3, RCBTB1, RCBTB2, RCC1, RCC2, RCE1, RCHY1, RCN1, RCOR1, RCOR2, RCOR3, RDH13, RDH5, RDX, RECQL, REEP2, REEP4, REEP5, REEP6, RELA, RELL1, RELL2, RELT,
REM2, RENBP, REPIN1, REPS1, RER1, RERE, REST, RETREG1, RETREG2, RETREG3, REV1, REV3L, REX1BD, REXO1, REXO2, REXO4, REXO5, RFC2, RFFL, RFLNA, RFTN1, RFWD3, RFX1, RFX2, RFX3,
RFX5, RFX7, RFXANK, RGL1, RGL2, RGMA, RGMB, RGS10, RGS12, RGS14, RGS17, RGS19, RGS2, RGS20, RGS3, RGS5, RGS7, RGS8, RGS9, RGS9BP, RHBDD1, RHBDD3, RHBDF1, RHBDF2, RHBDL3,
RHEB, RHEBL1, RHNO1, RHOA, RHOBTB1, RHOBTB2, RHOC, RHOF, RHOG, RHOH, RHOQ, RHOT1, RHOT2, RIBC1, RIC1, RIC8B, RIF1, RILP, RILPL2, RIMKLA, RIMKLB, RIMOC1, RIMS1, RIMS2, RIMS3,
RIN2, RING1, RINL, RINT1, RIOK1, RIPK1, RIPK2, RIPOR1, RIPOR2, RIPPLY2, RLN2, RMI2, RMND1, RMND5A, RMP64, RNASE11, RNASEH1, RNASEH2A, RNASEK, RNASEK-C17orf49, RNASEL, RNASET2, RND1, RND3, RNF10,
RNF103, RNF11, RNF111, RNF121, RNF122, RNF126, RNF130, RNF135, RNF145, RNF146, RNF150, RNF157, RNF166, RNF167, RNF168, RNF170, RNF187, RNF2, RNF207, RNF208, RNF215, RNF217, RNF220, RNF25, RNF26,
RNF31, RNF32, RNF34, RNF39, RNF40, RNF41, RNF43, RNF44, RNFT2, RNGTT, RNH1, RNPC3, RNPEPL1, RO60, ROBO1, ROBO2, ROBO3, ROCK1, ROCK2, ROGDI, ROM1, ROMO1, ROR1, ROR2, RORB,
RP2, RPE65, RPGR, RPGRIP1L, RPH3AL, RPL10, RPL12, RPL13, RPL15, RPL18, RPL22, RPL22L1, RPL23, RPL24, RPL26, RPL27, RPL28, RPL3, RPL32, RPL36, RPL37, RPL37A, RPL38, RPL4, RPL5,
RPL8, RPLP0, RPLP2, RPP25L, RPP40, RPRD1A, RPRD2, RPRML, RPS12, RPS15A, RPS17, RPS19, RPS19BP1, RPS21, RPS25, RPS26, RPS27A, RPS4X, RPS5, RPS6KA1, RPS6KA5, RPS6KB2, RPS6KC1, RPS6KL1, RPS7,
RPTOR, RPUSD1, RPUSD3, RRAGC, RRAGD, RRAS, RRBP1, RREB1, RRM2, RRM2B, RRN3, RRP1, RRP12, RRP36, RRP8, RSAD1, RSBN1L, RSF1, RSL24D1, RSPH14, RSPH3, RSPH4A, RSPO2, RSPO3, RSPRY1,
RSRC1, RSRP1, RTEL1, RTEL1-TNFRSF6B, RTKN, RTL10, RTL8B, RTN1, RTN3, RTN4, RTN4IP1, RTN4R, RTN4RL1, RUBCN, RUBCNL, RUFY1, RUFY2, RUFY4, RUMY1, RUMY2, RUNDC1, RUNDC3A, RUNX1, RUNX1T1, RUNX2,
RUNX3, RUSC1, RUSC2, RUSF1, RUVBL2, RWDD3, RWDD4, RXFP4, RYR2, RYR3, S100A1, S100A10, S100A11, S100A13, S100A2, S100A3, S100A4, S100P, S100PBP, S1PR1, S1PR2, S1PR5, SAAL1, SACK1B, SACK1E,
SAE1, SAFB2, SALL1, SALL2, SAMD10, SAMD11, SAMD12, SAMD13, SAMD14, SAMD4A, SAMD5, SAMHD1, SAMM50, SANBR, SAP130, SAP30L, SAPCD1, SAR1A, SAR1B, SARDH, SARS1, SART3, SASS6, SAT2, SATB1,
SATB2, SAV1, SAXO4, SAXO5, SBF2, SBNO1, SCAF11, SCAF8, SCAMP1, SCAMP4, SCAMP5, SCAND1, SCAND3, SCAP, SCAPER, SCARA3, SCARB1, SCD, SCD5, SCFD1, SCG3, SCGB1A1, SCIN, SCN1B, SCN2B,
SCN3B, SCN4B, SCN7A, SCN8A, SCN9A, SCNM1, SCNN1D, SCO1, SCO2, SCP2, SCPEP1, SCRN3, SCUBE2, SCUBE3, SCYL1, SCYL2, SCYL3, SDC1, SDC2, SDCBP2, SDCCAG8, SDE2, SDF2, SDHA, SDR39U1,
SDSL, SEC14L1, SEC14L2, SEC14L5, SEC22A, SEC22B, SEC22C, SEC23A, SEC23B, SEC23IP, SEC24C, SEC24D, SEC62, SECISBP2L, SEL1L3, SELENBP1, SELENOF, SELENOH, SELENOM, SELENOO, SELENOP, SELENOT, SELENOW, SELL, SELPLG,
SEMA3A, SEMA3D, SEMA4A, SEMA4B, SEMA4D, SEMA5B, SEMA6A, SEMA6C, SEMA6D, SEMA7A, SENP1, SENP3, SENP7, SEPTIN1, SEPTIN11, SEPTIN2, SEPTIN3, SEPTIN4, SEPTIN6, SEPTIN7, SEPTIN8, SEPTIN9, SERF2, SERINC4, SERP1,
SERPINA6, SERPINB6, SERPING1, SERPINH1, SERPINI1, SERTAD2, SERTAD3, SERTAD4, SERTM1, SESN1, SESN3, SET, SETBP1, SETD1A, SETD1B, SETD3, SETD5, SETD9, SETDB1, SETDB2, SEZ6L2, SF1, SF3A1, SF3A2, SF3A3,
SF3B1, SF3B4, SF3B5, SF3B6, SFI1, SFN, SFR1, SFSWAP, SFTPC, SFXN2, SFXN4, SFXN5, SGCA, SGCB, SGCE, SGF29, SGIP1, SGK1, SGK3, SGMS1, SGO1, SGPL1, SGSM1, SGSM2, SGSM3,
SH2B1, SH2B2, SH2B3, SH2D3A, SH2D3C, SH2D4A, SH2D5, SH2D7, SH3BGR, SH3BGRL2, SH3BGRL3, SH3BP1, SH3BP5L, SH3D19, SH3GL1, SH3GLB1, SH3KBP1, SH3PXD2A, SH3RF1, SH3YL1, SHANK1, SHANK2, SHANK3, SHBG, SHC2,
SHC4, SHD, SHH, SHISA5, SHISA7, SHISA8, SHISAL2B, SHKBP1, SHLD2, SHMT2, SHOC2, SHOX2, SHROOM1, SHROOM3, SIDT1, SIDT2, SIGLEC6, SIK2, SIL1, SIM2, SIN3A, SINHCAF, SIPA1L1, SIPA1L3, SIRAL2,
SIRPA, SIRT1, SIRT7, SIVA1, SIX1, SIX2, SIX4, SIX5, SIX6, SKA2, SKAP2, SKIC2, SKIDA1, SKIL, SKOR1, SKOR2, SKP2, SLAMF8, SLC10A7, SLC11A1, SLC11A2, SLC12A2, SLC12A4, SLC12A5, SLC12A6,
SLC12A9, SLC16A1, SLC16A11, SLC16A13, SLC16A2, SLC16A3, SLC16A4, SLC16A5, SLC16A6, SLC16A7, SLC16A9, SLC17A5, SLC17A7, SLC17A9, SLC18A3, SLC19A2, SLC1A3, SLC1A4, SLC1A5, SLC20A1, SLC20A2, SLC22A11, SLC22A15, SLC22A17, SLC22A23,
SLC22A31, SLC22A4, SLC22A7, SLC23A1, SLC23A2, SLC24A4, SLC25A10, SLC25A11, SLC25A12, SLC25A14, SLC25A18, SLC25A20, SLC25A23, SLC25A26, SLC25A27, SLC25A28, SLC25A29, SLC25A3, SLC25A30, SLC25A35, SLC25A36, SLC25A37, SLC25A42, SLC25A45, SLC25A51,
SLC25A6, SLC26A11, SLC26A6, SLC27A1, SLC27A3, SLC27A5, SLC29A2, SLC2A1, SLC2A11, SLC2A12, SLC2A4, SLC2A4RG, SLC30A1, SLC30A10, SLC30A3, SLC30A4, SLC30A5, SLC31A1, SLC33A1, SLC34A1, SLC34A3, SLC35A3, SLC35A4, SLC35A5, SLC35D1,
SLC35E1, SLC35E4, SLC35F2, SLC35F5, SLC36A4, SLC37A1, SLC37A3, SLC38A1, SLC38A7, SLC38A9, SLC39A1, SLC39A11, SLC39A13, SLC39A2, SLC39A3, SLC39A4, SLC39A7, SLC39A8, SLC3A2, SLC40A1, SLC43A1, SLC43A2, SLC44A1, SLC44A2, SLC44A3,
SLC44A4, SLC46A1, SLC48A1, SLC49A4, SLC4A1, SLC4A2, SLC4A3, SLC4A5, SLC4A8, SLC50A1, SLC5A6, SLC61A1, SLC67A1, SLC68A1, SLC6A12, SLC6A13, SLC6A6, SLC6A8, SLC6A9, SLC71A1, SLC71A2, SLC75A1, SLC7A10, SLC7A2, SLC7A3,
SLC7A5, SLC7A6, SLC7A7, SLC7A8, SLC8A2, SLC8B1, SLC9A1, SLC9A5, SLC9A6, SLC9A7, SLC9A8, SLC9B1, SLC9D1, SLCO2A1, SLCO3A1, SLCO4A1, SLCO5A1, SLF2, SLFN11, SLFN5, SLIT2, SLIT3, SLITRK6, SLMAP, SLTM,
SLU7, SLX9, SMAD1, SMAD2, SMAD4, SMAD5, SMAD6, SMAD7, SMAP1, SMAP2, SMARCA1, SMARCA2, SMARCA4, SMARCD2, SMARCD3, SMC1A, SMC3, SMC4, SMG1, SMG5, SMG6, SMG7, SMG8, SMG9, SMIM1,
SMIM10L1, SMIM10L2A, SMIM10L2B, SMIM12, SMIM14, SMIM15, SMIM19, SMIM22, SMIM24, SMIM29, SMIM30, SMIM7, SMIM8, SMO, SMOC2, SMOX, SMPD1, SMPD2, SMPD3, SMPD4, SMPDL3B, SMTN, SMTNL2, SMUG1, SMYD1,
SMYD3, SMYD4, SNAI1, SNAP25, SNAP29, SNAP47, SNAPC3, SNAPC5, SNCA, SNCAIP, SNCB, SNCG, SND1, SNRK, SNRNP25, SNRNP27, SNRNP70, SNRPA, SNRPA1, SNRPB, SNTB1, SNTB2, SNTG2, SNUPN, SNX1,
SNX10, SNX14, SNX16, SNX21, SNX24, SNX25, SNX27, SNX3, SNX30, SNX33, SNX6, SNX7, SNX8, SOBP, SOCS1, SOCS2, SOCS3, SOCS4, SOCS5, SOCS6, SOD2, SORBS1, SORBS3, SOS1, SOWAHB,
SOWAHD, SOX13, SOX18, SOX2, SOX21, SOX5, SOX6, SOX7, SOX8, SOX9, SP1, SP2, SP3, SP4, SP5, SP6, SP7, SPACA5, SPACA6, SPACA9, SPACDR, SPAG1, SPAG4, SPAG5, SPAG7,
SPAG9, SPARC, SPAST, SPATA1, SPATA17, SPATA20, SPATA2L, SPATA33, SPATA6, SPATS2, SPECC1, SPECC1L, SPEF1, SPEG, SPEN, SPG21, SPG7, SPHK1, SPHK2, SPIN2B, SPIN3, SPINK2, SPINT2, SPIRE1, SPIRE2,
SPMIP4, SPMIP8, SPNS1, SPNS2, SPOCD1, SPOCK2, SPON1, SPOP, SPPL2A, SPPL3, SPRED1, SPRED2, SPRED3, SPRING, SPRTN, SPRY1, SPRY2, SPRY3, SPSB3, SPSB4, SPTAN1, SPTBN1, SPTBN2, SPTBN4, SPTSSB,
SPX, SQSTM1, SRC, SRCAP, SRCIN1, SREBF1, SREK1, SREK1IP1, SRF, SRGAP1, SRGAP2, SRGAP2C, SRGAP3, SRP14, SRP19, SRP54, SRP68, SRPK1, SRPK2, SRPRA, SRPRB, SRR, SRRD, SRRM2, SRRM3,
SRRM5, SRRT, SRSF1, SRSF10, SRSF11, SRSF4, SRSF7, SRXN1, SS18, SSBP1, SSBP2, SSBP3, SSBP4, SSC5D, SSH3, SSR1, SSRP1, SSTR3, ST3GAL1, ST3GAL2, ST3GAL4, ST3GAL5, ST3GAL6, ST6GAL1, ST6GAL2,
ST6GALNAC2, ST6GALNAC6, ST7, ST7L, ST8SIA1, ST8SIA2, ST8SIA4, ST8SIA5, STAC, STAC2, STAG1, STAG2, STAG3, STAMBP, STAMBPL1, STAP2, STAR, STARD10, STARD13, STARD3, STARD5, STARD6, STARD8, STAT2, STAT3,
STAT5A, STAT6, STAU1, STC2, STEAP2, STEAP3, STIM2, STING1, STIP1, STK10, STK11, STK17A, STK24, STK25, STK3, STK32B, STK35, STK36, STK38, STK38L, STK4, STK40, STKLD1, STMN3, STMP1,
STOM, STOML1, STOML2, STOML3, STON2, STOX1, STOX2, STPG2, STPG3, STRA6, STRADA, STRADB, STRAP, STRN3, STRN4, STT3B, STUB1, STUM, STX12, STX16, STX16-NPEPL1, STX4, STX5, STX6, STX8,
STXBP1, STXBP2, STXBP5, STXBP6, STYK1, SUB1, SUCLG2, SUCO, SUGCT, SUGT1, SULF1, SULF2, SULT1A1, SULT2B1, SUMF1, SUMF2, SUMO1, SUMO2, SUN1, SUN2, SUOX, SUPT3H, SUPT5H, SUPT6H, SURF1,
SURF2, SURF4, SURF6, SUSD2, SUSD4, SUSD5, SUV39H2, SUZ12, SV2A, SV2C, SVBP, SVEP1, SVIL, SVIP, SVOP, SWI5, SYBU, SYCE1L, SYCE3, SYCN, SYCP2L, SYDE1, SYDE2, SYMPK, SYN1,
SYN3, SYNCRIP, SYNE1, SYNE4, SYNGAP1, SYNGR2, SYNGR3, SYNGR4, SYNJ1, SYNJ2, SYNM, SYNPO, SYNRG, SYPL1, SYT11, SYT12, SYT14, SYT16, SYT17, SYT2, SYT3, SYT4, SYT5, SYT6, SYT9,
SYTL1, SYTL2, SYVN1, SZRD1, SZT2, TAB2, TAB3, TAC3, TACC1, TACC2, TACO1, TADA2B, TAF1, TAF10, TAF11, TAF12, TAF13, TAF1B, TAF1D, TAF4, TAF4B, TAF5, TAF5L, TAF6L, TAF9,
TAFA2, TAFAZZIN, TAGLN2, TAL1, TAMALIN, TANC1, TANK, TAOK1, TAOK2, TAPBP, TAPBPL, TAPT1, TARDBP, TARS2, TAS2R14, TASOR2, TATDN1, TATDN3, TAX1BP3, TBC1D1, TBC1D10B, TBC1D13, TBC1D14, TBC1D15, TBC1D19,
TBC1D22A, TBC1D23, TBC1D2B, TBC1D30, TBC1D4, TBC1D5, TBC1D7, TBC1D8B, TBC1D9, TBCA, TBCB, TBCD, TBCE, TBCEL, TBCK, TBKBP1, TBL1X, TBL1XR1, TBL3, TBP, TBX1, TBX2, TBX3, TBX6, TBXA2R,
TBXAS1, TC2N, TCAF1, TCAIM, TCAP, TCEA1, TCEA2, TCEAL3, TCEAL4, TCEANC2, TCF12, TCF19, TCF3, TCF4, TCF7, TCF7L1, TCF7L2, TCN2, TCP11L1, TCP11L2, TCTA, TDP1, TDP2, TDRD3, TDRKH,
TEAD2, TEAD3, TEAD4, TECR, TEDC1, TEDC2, TEF, TEKT2, TEN1, TENM3, TENM4, TENT2, TENT4A, TENT5A, TEP1, TEPSIN, TERF1, TERF2, TERF2IP, TESK1, TESK2, TESMIN, TET1, TET3, TEX10,
TEX19, TEX2, TEX264, TEX30, TEX35, TEX9, TFAP2A, TFAP4, TFCP2, TFDP1, TFE3, TFEB, TFG, TFR2, TGFB1I1, TGFB2, TGFB3, TGFBI, TGFBR2, TGFBR3, TGFBR3L, TGIF1, TGIF2, TGIF2-RAB5IF, TGM2,
TGOLN2, THADA, THAP1, THAP10, THAP12, THAP3, THAP5, THAP6, THAP7, THAP8, THBD, THBS3, THBS4, THEM4, THEM6, THOC2, THOC5, THOC6, THOP1, THRA, THRAP3, THRB, THSD4, THSD7B, THTPA,
THUMPD2, TIAL1, TIAM1, TIAM2, TICAM2, TIE1, TIGAR, TIGD1, TIGD7, TIMM17A, TIMM22, TIMM44, TIMM50, TIMP1, TIMP2, TIPARP, TIPE1, TIPIN, TIRAP, TJP2, TJP3, TK2, TKFC, TLCD1, TLCD3A,
TLCD3B, TLE1, TLE2, TLE3, TLE4, TLE5, TLE6, TLK1, TLK2, TLL1, TLN1, TLNRD1, TLR5, TLX1, TM2D1, TM6SF2, TM7SF2, TM7SF3, TM9SF1, TM9SF4, TMBIM1, TMBIM4, TMBIM6, TMC2, TMC6,
TMC7, TMC8, TMCC2, TMCC3, TMCO1, TMCO6, TMED5, TMEM100, TMEM101, TMEM105, TMEM116, TMEM120B, TMEM121, TMEM121B, TMEM123, TMEM130, TMEM132A, TMEM132B, TMEM135, TMEM141, TMEM143, TMEM144, TMEM145, TMEM14A, TMEM14C,
TMEM150A, TMEM161A, TMEM164, TMEM165, TMEM167B, TMEM170A, TMEM176A, TMEM184A, TMEM184B, TMEM184C, TMEM186, TMEM191B, TMEM191C, TMEM198, TMEM200B, TMEM205, TMEM208, TMEM214, TMEM219, TMEM222, TMEM223, TMEM229B, TMEM231, TMEM232, TMEM234,
TMEM238, TMEM242, TMEM243, TMEM245, TMEM250, TMEM253, TMEM254, TMEM255A, TMEM255B, TMEM26, TMEM263, TMEM267, TMEM272, TMEM33, TMEM35B, TMEM37, TMEM38A, TMEM39A, TMEM39B, TMEM41A, TMEM43, TMEM47, TMEM50B, TMEM51, TMEM52,
TMEM59, TMEM59L, TMEM62, TMEM63A, TMEM63B, TMEM65, TMEM69, TMEM70, TMEM72, TMEM74B, TMEM81, TMEM82, TMEM87B, TMEM9, TMEM91, TMEM92, TMEM94, TMEM95, TMLHE, TMOD1, TMPO, TMPRSS7, TMPRSS9, TMSB10, TMSB4X,
TMT1B, TMTC1, TMTC3, TMX3, TMX4, TNFAIP2, TNFAIP3, TNFRSF10B, TNFRSF10C, TNFRSF10D, TNFRSF14, TNFRSF1A, TNFRSF4, TNFRSF8, TNFSF12, TNFSF15, TNIK, TNIP1, TNK2, TNKS, TNNC1, TNNC2, TNNT1, TNNT2, TNPO2,
TNRC18, TNRC6A, TNRC6B, TNRC6C, TNS1, TNS2, TNXB, TOB1, TOB2, TOM1L2, TOMM40, TOMM40L, TOMM6, TONSL, TOP2B, TOP3B, TOR1AIP1, TOX2, TOX3, TOX4, TP53, TP53BP2, TP53I11, TP53I13, TP53I3,
TP53INP1, TP53INP2, TPBG, TPBGL, TPCN1, TPD52, TPD52L1, TPD52L2, TPGS1, TPGS2, TPI1, TPM1, TPM2, TPM3, TPM4, TPP1, TPP2, TPPP3, TPRA1, TPRKB, TPRN, TPRX1, TPSD1, TPT1, TRA2A,
TRA2B, TRABD, TRABD2A, TRABD2B, TRADD, TRAF4, TRAF5, TRAF6, TRAF7, TRAFD1, TRAJ56, TRAJ57, TRAK2, TRAM2, TRAPPC11, TRAPPC12, TRAPPC2, TRAPPC2B, TRAPPC3, TRAPPC4, TRAPPC6A, TRAPPC6B, TRAPPC9, TRARG1, TRDMT1,
TRERF1, TRIAP1, TRIB1, TRIB3, TRIM11, TRIM13, TRIM15, TRIM16L, TRIM2, TRIM21, TRIM24, TRIM28, TRIM29, TRIM33, TRIM35, TRIM37, TRIM39, TRIM41, TRIM44, TRIM46, TRIM52, TRIM54, TRIM56, TRIM59, TRIM6,
TRIM6-TRIM34, TRIM67, TRIM69, TRIM8, TRIM9, TRIO, TRIOBP, TRIP12, TRIP6, TRMT10C, TRMT11, TRMT112, TRMT13, TRMT2A, TRMT2B, TRMT61A, TRMU, TRNAU1AP, TRNP1, TRNT1, TRO, TRPC1, TRPC3, TRPC4, TRPC4AP,
TRPM3, TRPM4, TRPM7, TRPS1, TRPV2, TRPV3, TSACC, TSC1, TSC2, TSC22D1, TSC22D3, TSC22D4, TSGA10, TSHZ2, TSHZ3, TSKU, TSLIG1, TSLIG3B, TSLP, TSN, TSNAX, TSNAX-DISC1, TSNAXIP1, TSPAN12, TSPAN13,
TSPAN14, TSPAN15, TSPAN2, TSPAN31, TSPAN32, TSPAN33, TSPAN4, TSPAN5, TSPAN9, TSPO, TSPYL2, TSR1, TSSC4, TSSK3, TST, TTBK1, TTBK2, TTC23, TTC23L, TTC3, TTC31, TTC32, TTC33, TTC39A, TTC39C,
TTC4, TTC5, TTC6, TTC9, TTC9C, TTI2, TTK, TTLL1, TTLL13, TTLL3, TTLL6, TUBA1A, TUBA1C, TUBA4A, TUBA8, TUBB, TUBB2A, TUBB2B, TUBB3, TUBB4A, TUBB4B, TUBB6, TUBG1, TUBG2, TUBGCP4,
TUBGCP6, TUFM, TUFT1, TULP3, TUNAR, TUSC3, TUT4, TVP23B, TWIST1, TWIST2, TXLNG, TXN2, TXNDC11, TXNDC12, TXNDC15, TXNDC2, TXNDC5, TXNIP, TXNL1, TXNRD1, TXNRD2, TYK2, TYMS, TYRO3, TYRP1,
TYSND1, TZMP1, U2AF1L4, U2AF2, U2SURP, UACA, UBA2, UBA3, UBA52, UBAC2, UBAP1, UBAP2L, UBASH3B, UBB, UBC, UBE2D1, UBE2D2, UBE2D3, UBE2E1, UBE2E3, UBE2G1, UBE2G2, UBE2H, UBE2I, UBE2J1,
UBE2J2, UBE2K, UBE2L3, UBE2L5, UBE2M, UBE2N, UBE2Q1, UBE2Q2, UBE2R2, UBE2S, UBE2V1, UBE2W, UBE2Z, UBE4B, UBL3, UBL7, UBN1, UBN2, UBOX5, UBQLN1, UBQLN4, UBR3, UBR5, UBR7, UBTD2,
UBTF, UBXN4, UBXN6, UBXN7, UCHL5, UCK2, UFD1, UFSP1, UGDH, UGP2, UGT3A2, UHRF1, UIMC1, ULBP2, ULK1, ULK2, ULK3, ULK4, UNC119, UNC13D, UNC45A, UNC50, UNC5B, UNC5C, UNC79,
UNC80, UNKL, UPF2, UPF3A, UPK2, UPP1, UPP2, UPRT, UQCC1, UQCC5, UQCR10, UQCRQ, URB2, URGCP, URI1, URM1, UROD, UROS, USE1, USF1, USF2, USH1C, USP11, USP12, USP13,
USP14, USP15, USP2, USP21, USP22, USP24, USP25, USP27X, USP3, USP30, USP32, USP34, USP38, USP39, USP40, USP43, USP45, USP47, USP49, USP5, USP51, USP54, USP8, USP9X, USPL1,
UST, UTF1, UTP11, UTP14A, UTP18, UTP3, UTP4, UTRN, UTS2B, UVSSA, VAC14, VAMP2, VAMP3, VAMP4, VAMP5, VANGL2, VARS1, VARS2, VASH2, VASP, VAT1, VAV1, VAX2, VCAN, VCP,
VCPIP1, VDAC3, VDR, VEGFA, VEGFC, VEZF1, VGLL3, VGLL4, VILL, VIM, VIPAS39, VIPR2, VIRMA, VKORC1L1, VMA22, VPS13A, VPS13B, VPS13C, VPS13D, VPS25, VPS26A, VPS26B, VPS26C, VPS28, VPS33B,
VPS35, VPS36, VPS37B, VPS37C, VPS45, VPS4B, VPS50, VPS51, VPS54, VPS72, VPS8, VPS9D1, VRK1, VSIG10, VSIG8, VSNL1, VSTM2B, VSTM2L, VTN, VWA3A, VWA5B1, VWA5B2, VWA7, WAC, WARS1,
WARS2, WAS, WASF1, WASF2, WASHC2A, WASHC3, WASHC5, WBP1, WBP1L, WBP2, WDCP, WDFY3, WDHD1, WDPCP, WDR1, WDR11, WDR12, WDR13, WDR17, WDR19, WDR20, WDR24, WDR25, WDR26, WDR27,
WDR37, WDR41, WDR43, WDR45, WDR45B, WDR47, WDR5, WDR54, WDR59, WDR6, WDR62, WDR75, WDR77, WDR86, WDR87, WDR90, WDR91, WDR93, WDTC1, WEE1, WFDC2, WFIKKN1, WHR1, WHRN, WIF1,
WIPF2, WIPI1, WLS, WNK1, WNK3, WNT10A, WNT10B, WNT2B, WNT4, WNT5A, WNT5B, WNT7B, WNT9A, WNT9B, WRAP73, WRN, WRNIP1, WSB1, WSB2, WTAP, WWC1, WWC2, WWTR1, XAB2, XIAP,
XKR4, XKR6, XKR8, XPC, XPNPEP2, XPO1, XPO4, XPO7, XPOT, XPR1, XRCC6, XXYLT1, YAP1, YARS1, YBEY, YBX3, YES1, YIF1A, YIF1B, YJU2, YJU2B, YME1L1, YPEL2, YPEL3, YPEL5,
YRDC, YTHDC1, YTHDF2, YTHDF3, YWHAB, YWHAG, YWHAH, YWHAQ, YWHAZ, YY1, YY1AP1, ZACN, ZAN, ZBED5, ZBED6, ZBED8, ZBED8L, ZBTB1, ZBTB12, ZBTB14, ZBTB16, ZBTB17, ZBTB18, ZBTB20, ZBTB21,
ZBTB24, ZBTB25, ZBTB3, ZBTB34, ZBTB35, ZBTB37, ZBTB4, ZBTB40, ZBTB41, ZBTB42, ZBTB43, ZBTB44, ZBTB6, ZBTB7A, ZBTB7B, ZBTB7C, ZBTB8A, ZBTB8B, ZBTB9, ZC2HC1C, ZC3H10, ZC3H11A, ZC3H12A, ZC3H12C, ZC3H13,
ZC3H15, ZC3H18, ZC3H4, ZC3H6, ZC3H7B, ZC4H2, ZCCHC10, ZCCHC14, ZCCHC18, ZCCHC2, ZCCHC24, ZCCHC7, ZCRB1, ZCWPW2, ZDBF2, ZDHHC1, ZDHHC12, ZDHHC13, ZDHHC14, ZDHHC17, ZDHHC18, ZDHHC2, ZDHHC21, ZDHHC23, ZDHHC5,
ZDHHC8, ZEB1, ZEB2, ZER1, ZFAND2B, ZFAND3, ZFAND5, ZFAND6, ZFAT, ZFHX2, ZFHX3, ZFHX4, ZFP1, ZFP28, ZFP36L1, ZFP62, ZFP64, ZFP82, ZFP90, ZFP91, ZFP91-CNTF, ZFPM2, ZFTRAF1, ZFYVE1, ZFYVE19,
ZFYVE26, ZFYVE9, ZGPAT, ZHX1, ZHX1-C8orf76, ZHX3, ZIC2, ZKSCAN1, ZKSCAN2, ZKSCAN3, ZKSCAN5, ZMAT1, ZMAT3, ZMAT5, ZMIZ1, ZMPSTE24, ZMYM1, ZMYM2, ZMYM3, ZMYM5, ZMYND10, ZMYND11, ZMYND15, ZMYND19, ZMYND8,
ZNF10, ZNF101, ZNF107, ZNF12, ZNF140, ZNF142, ZNF143, ZNF148, ZNF160, ZNF165, ZNF174, ZNF18, ZNF181, ZNF182, ZNF197, ZNF200, ZNF202, ZNF205, ZNF207, ZNF215, ZNF217, ZNF219, ZNF221, ZNF223, ZNF224,
ZNF225, ZNF227, ZNF230, ZNF233, ZNF235, ZNF236, ZNF24, ZNF248, ZNF25, ZNF251, ZNF26, ZNF260, ZNF264, ZNF274, ZNF276, ZNF277, ZNF280B, ZNF280C, ZNF280D, ZNF282, ZNF284, ZNF285, ZNF286A, ZNF286B, ZNF287,
ZNF3, ZNF300, ZNF304, ZNF316, ZNF318, ZNF324B, ZNF331, ZNF333, ZNF334, ZNF335, ZNF33A, ZNF34, ZNF345, ZNF354B, ZNF354C, ZNF362, ZNF365, ZNF367, ZNF37A, ZNF382, ZNF383, ZNF384, ZNF385A, ZNF391, ZNF397,
ZNF398, ZNF410, ZNF423, ZNF425, ZNF428, ZNF429, ZNF430, ZNF432, ZNF433, ZNF436, ZNF440, ZNF442, ZNF444, ZNF45, ZNF451, ZNF460, ZNF461, ZNF462, ZNF467, ZNF469, ZNF470, ZNF471, ZNF48, ZNF488, ZNF490,
ZNF503, ZNF516, ZNF517, ZNF521, ZNF524, ZNF525, ZNF526, ZNF527, ZNF529, ZNF530, ZNF536, ZNF540, ZNF544, ZNF546, ZNF557, ZNF558, ZNF561, ZNF566, ZNF567, ZNF568, ZNF569, ZNF570, ZNF573, ZNF574, ZNF575,
ZNF579, ZNF580, ZNF581, ZNF583, ZNF584, ZNF585B, ZNF587B, ZNF597, ZNF599, ZNF600, ZNF608, ZNF613, ZNF614, ZNF616, ZNF625, ZNF625-ZNF20, ZNF627, ZNF629, ZNF639, ZNF641, ZNF644, ZNF646, ZNF653, ZNF654, ZNF655,
ZNF664, ZNF667, ZNF668, ZNF670, ZNF670-ZNF695, ZNF672, ZNF674, ZNF677, ZNF687, ZNF688, ZNF689, ZNF696, ZNF697, ZNF7, ZNF703, ZNF704, ZNF706, ZNF709, ZNF71, ZNF710, ZNF736, ZNF738, ZNF740, ZNF75A, ZNF76,
ZNF764, ZNF768, ZNF77, ZNF774, ZNF775, ZNF778, ZNF780B, ZNF783, ZNF786, ZNF787, ZNF790, ZNF791, ZNF792, ZNF799, ZNF8, ZNF808, ZNF81, ZNF821, ZNF823, ZNF827, ZNF829, ZNF837, ZNF843, ZNF846, ZNF862,
ZNF865, ZNF875, ZNHIT1, ZNHIT2, ZNRF1, ZNRF2, ZNRF3, ZRANB3, ZSCAN12, ZSCAN2, ZSCAN20, ZSCAN25, ZSCAN29, ZSCAN31, ZSCAN32, ZSCAN5A, ZSWIM4, ZSWIM6, ZSWIM9, ZWILCH, ZXDC, ZYG11B, ZYX, ZZZ3
